# regulation of membrane depolarization (GO:0003254)

Organism: Rattus norvegicus
Source: miEAA, GO Annotations indirect mature

microRNAs (3):
rno-miR-1-3p, rno-miR-133a-3p, rno-miR-30c-5p
